Organism: Homo sapiens
Source: Harmonizome dataset CTD Gene-Chemical Interactions
Set type: chemical
Association: gene-chemical associations by manual literature curation
Measurement: association by literature curation

Genes (8):
APOA1 DIO2 EPHX2 INS NOS2 PPARA PPARD PPARG

Gene list: GW 7647
A monocarboxylic acid that is 2-(phenylsulfanyl)isobutyric acid in which the phenyl group is substituted at the para- position by a 3-aza-7-cyclohexylhept-1-yl group in which the nitrogen is acylated by a (cyclohexylamino)carbonyl group. (Chemical Entities of Biological Interest Ontology, CHEBI_70778)
Link: http://ctdbase.org/detail.go?type=chem&acc=C453899
